Phenotype: cloacal chamber
Species: Danio rerio
Database: ZFIN single-gene phenotypes, by affected structure or process
Description: Space proximal to the urogenital pore where the pronephric duct, intestine and the oviduct or sperm duct  empties.
Identifier: ZFA:0000330
Synonyms: cloaca lumen
Parent terms: is a anatomical entity; is a anatomical space; part of cloaca
Child terms with annotated genes: pronephric duct opening (7)
Aspect: zebrafish anatomy

Genes whose perturbation gives this phenotype (17):
- bmp4 (bone morphogenetic protein 4): (morphology) bmp4<b1172/+> ZDB-PUB-111011-2; (morphology) bmp4<b1150/+> ZDB-PUB-111011-2; (morphology) bmp4<st72/st72> ZDB-PUB-070806-2; 4 more
- camk2g1 (calcium/calmodulin dependent protein kinase II gamma 1): (cilium decreased amount) WT + MO1-camk2g1 ZDB-PUB-110719-12; (cilium decreased length) WT + MO1-camk2g1 ZDB-PUB-110719-12
- cxadr (CXADR cell adhesion molecule): (deformed) AB + MO2-cxadr ZDB-PUB-071210-42; (deformed) AB + MO1-cxadr ZDB-PUB-071210-42
- dnaaf11 (dynein axonemal assembly factor 11): (cilium functionality) dnaaf11<fa20r/fa20r> ZDB-PUB-090429-9
- foxp3a (forkhead box P3a): (inflammatory response increased occurrence) foxp3a<um252/um252> (AB) ZDB-PUB-171028-22
- invs (inversin): (deformed) zf106Tg + MO2-invs ZDB-PUB-110518-11
- nphp1 (nephronophthisis 1): (distended) zf106Tg + MO1-nphp1 + MO4-tp53 ZDB-PUB-110602-26
- nphp4 (nephronophthisis 4): (cilium decreased length) WT + MO1-nphp4 ZDB-PUB-110518-11; (distended) zf106Tg + MO3-nphp4 + MO4-tp53 ZDB-PUB-110602-26; (deformed) zf106Tg + MO1-nphp4 ZDB-PUB-110518-11; 5 more
- pard6gb (par-6 family cell polarity regulator gamma b): (distended) zf106Tg + MO2-pard6gb + MO4-tp53 ZDB-PUB-110602-26
- pde6d (phosphodiesterase 6D, cGMP-specific, rod, delta): (cystic) WT + MO2-pde6d ZDB-PUB-131122-1
- pkd2 (polycystic kidney disease 2): (cilium decreased amount) WT + MO3-pkd2 ZDB-PUB-110719-12; (cilium decreased length) WT + MO3-pkd2 ZDB-PUB-110719-12
- slc20a1a (solute carrier family 20 member 1a): (malformed) li1Tg + MO1-slc20a1a ZDB-PUB-200828-26
- smad1 (SMAD family member 1): (cellular quality) WT + MO1-smad1 ZDB-PUB-110316-14
- smad5 (SMAD family member 5): (cellular quality) pt510Tg + MO3-smad5 ZDB-PUB-110316-14
- vangl2 (VANGL planar cell polarity protein 2): (malformed) AB + MO3-vangl2 ZDB-PUB-121210-8; (ciliated cell decreased amount) AB + MO3-vangl2 ZDB-PUB-121210-8
- wnt3 (wingless-type MMTV integration site family, member 3): (distended) ki2Tg + MO1-wnt3 ZDB-PUB-150625-6
- wtip (WT1 interacting protein): (malformed) AB + MO3-wtip ZDB-PUB-121210-8; (malformed) AB + MO2-wtip ZDB-PUB-121210-8; (ciliated cell decreased amount) AB + MO2-wtip ZDB-PUB-121210-8

Further genes annotated to more specific terms (5):
- bnc2 (basonuclin zinc finger protein 2)
- dis3l2 (DIS3 like 3'-5' exoribonuclease 2)
- cdh17 (cadherin 17, LI cadherin (liver-intestine))
- dstyk (dual serine/threonine and tyrosine protein kinase)
- smo (smoothened, frizzled class receptor)
